# PMC10055071-media-3.xlsx-common down-Genes

Organism: Homo sapiens
Source: Enrichr library Rummagene signatures
Set type: gene sets mined from supplementary tables of open-access papers
Resource: https://rummagene.com/

Labelled down (18):
ECI2, MIPEP, KPNA2, YARS2, MALSU1, GRB14, PTGFRN, MRPS34, NUFIP1, DCTPP1, TLE1, PMP22, GLMN, MEMO1, MIS18A, COA3, HNRNPDL, NXT1

Study: PMC10055071
